Organism: Xenopus tropicalis
Source: Alliance of Genome Resources disease annotations
Evidence codes: IEA electronic annotation

Associated genes (2):
- coq8a (coenzyme Q8A): implicated via orthology, IEA based on COQ8 (Sce), Coq8 (Dme)
- coq8b (coenzyme Q8B): implicated via orthology, IEA based on COQ8 (Sce), COQ8B (Hsa), Coq8 (Dme)

Disease: nephrotic syndrome type 9
A familial nephrotic syndrome characterized by steroid-resistant proteinuria, hypoalbuminemia and edema with onset in the first or second decade of life that has material basis in homozygous or compound heterozygous mutation in the COQ8B gene on chromosome 19q13.
Identifier: DOID:0080391
Synonyms: ADCK4 & COQ8B-RELATED DISORDERS; COQ8B-RELATED CONDITION; NPHS9
Parent terms: is a autosomal recessive disease; is a familial nephrotic syndrome
